centronuclear myopathy X-linked
Saccharomyces cerevisiae S288C, Alliance of Genome Resources disease annotations

A centronuclear myopathy that has material basis in X-linked inheritance of mutations in MTM1 on Xq28.

Identifier: DOID:0111225
Synonyms: CNMX; MTMX; XLCNM; X-linked myotubular myopathies; X-linked myotubular myopathy; XLMTM
Parent terms: is a centronuclear myopathy; is a congenital structural myopathy
Evidence codes: IEA electronic annotation; ISS sequence or structural similarity

Associated genes (1):
- YMR1 (phosphatidylinositol-3-phosphatase YMR1): implicated via orthology, IEA based on MTM1 (Hsa), mtm (Dme) | implicated, ISS based on MTM1 (Hsa) PMID:28934386
